Organism: Saccharomyces cerevisiae S288C
Source: Saccharomyces Genome Database phenotype annotations

Genes whose perturbation gives this phenotype (7):
- FYV10 (glucose-induced degradation complex subunit FYV10): null, homozygous diploid, markedly elevated levels of succinate relative to wt PMID:32248437
- GID8 (glucose-induced degradation complex subunit GID8): null, homozygous diploid, markedly elevated levels of succinate relative to wt PMID:32248437
- RMD5 (ubiquitin-protein ligase RMD5): null, homozygous diploid, markedly elevated levels of succinate relative to wt PMID:32248437
- UBC8 (E2 ubiquitin-conjugating protein UBC8): null, homozygous diploid, markedly elevated levels of succinate relative to wt PMID:32248437
- VID24 (glucose-induced degradation complex subunit VID24): null, homozygous diploid, increased concentration of succinate in the supernatant PMID:32248437; null, homozygous diploid, markedly elevated levels of succinate relative to wt PMID:32248437
- VID28 (glucose-induced degradation complex subunit VID28): null, homozygous diploid, markedly elevated levels of succinate relative to wt PMID:32248437
- VID30 (glucose-induced degradation complex subunit VID30): null, homozygous diploid, markedly elevated levels of succinate relative to wt PMID:32248437

Phenotype: chemical compound accumulation: increased (succinate(2-))
Parent terms: is a chemical compound accumulation: increased
